Camurati-Engelmann disease 1
Homo sapiens, Rat Genome Database disease ontology annotations

An osteosclerosis characterized by the cortical thickening of the diaphyses of the long bones that has material basis in domain-specific heterozygous mutations in the transforming growth factor-beta-1 gene (TGFB1) on chromosome 19q13.

Identifier: DOID:0061229
Synonyms: CAEND1
Parent terms: is a autosomal dominant disease; is a Camurati-Engelmann disease
Evidence codes: IAGP association of genotype and phenotype

Genes annotated directly (1):
- TGFB1 (transforming growth factor beta 1): IAGP from ClinVar; IAGP from OMIM; IAGP from ClinVar PMID:15103729
